Organism: Homo sapiens
Source: Enrichr library Rare Diseases AutoRIF ARCHS4 Predictions
Set type: genes associated with a disease
Resource: https://amp.pharm.mssm.edu/geneshot/

Genes (200):
ACSL5, ADA2, ADAMDEC1, ADGRE2, AMPD3, ANPEP, ANXA11, AOAH, AOC1, APOBR, APOL6, ARAP1, ARHGAP27, ARHGAP30, BCL3, BTNL3, BTNL8, C1QA, C1QC, C5AR1, CASP1, CASP5, CCL15-CCL14, CCR1, CCR5,
CD14, CD40, CDC42EP5, CDH17, CDHR2, CDHR5, CDX1, CES2, CLCA1, CLCA4, CLRN3, CSF1R, CTDSP1, CTSA, CTSH, CTSS, CTSZ, CYBA, CYP4F12, CYTH1, CYTH4, DMBT1, DNM2, EFHD2, EHBP1L1,
EHD1, ELF4, ENTPD8, EPCAM, EPS8L3, FABP1, FAM3D, FCGBP, FCGRT, FGR, FMNL1, FUT3, GAK, GBP2, GK, GMIP, GPA33, GPSM3, GRN, GUCY2C, HCK, HCLS1, HLA-A, HLA-B, HLA-DRB1,
HLA-E, HSD11B2, HSD17B11, ICAM1, IFI30, IFNGR2, IGHA1, IGHA2, IL10RA, IL10RB, IL13RA1, IL4R, IL6R, IRF1, IRF5, IRF9, ITGAX, ITM2B, KCNE3, KCNQ1, KRT20, LAP3, LAPTM5, LGALS4, LGALS9,
LILRB2, LILRB3, LILRB4, LITAF, LRP10, LYN, MAN2B1, MAPK13, MGAT1, MISP, MOB3C, MOGAT2, MPEG1, MUC13, MUC17, MVP, MYO15B, MYO1A, MYO9B, NCF1, NCF1B, NCF1C, NCF2, NFKB2, NHERF4,
NINJ1, NLRC5, NPL, NR1I2, OAS1, OGFR, OLFM4, OSCAR, PARP10, PARP12, PARP14, PHGR1, PIK3AP1, PIK3R5, PILRA, PLA2G2A, PLEKHO2, PLS1, PRKCD, PRR15L, PTAFR, PTPN6, RELB, RHOG, RNF19B,
RPS6KA1, SBNO2, SDCBP2, SECTM1, SELENOP, SH3BP1, SIGLEC1, SIGLEC9, SLC15A3, SLC43A2, SLC7A7, SPI1, SPINK4, SQOR, ST6GALNAC1, STAT6, STX11, STXBP2, SUSD6, TAP1, TBXAS1, TCIRG1, TDP2, TEP1, TFEB,
TFF3, THEMIS2, TICAM1, TLR2, TLR8, TMBIM1, TMEM127, TMEM176A, TNFAIP2, TNFRSF14, TNFRSF1B, TNFSF10, TNIP1, TOM1, TRIM25, TSPAN8, TYMP, TYROBP, UNC93B1, USH1C, VASP, VDR, VILL, WAS, ZC3H12A

Gene list: Crohn's disease of the esophagus
